Set: Bipolar Disorder
Species: Homo sapiens
Database: Enrichr library MAGMA Drugs and Diseases
Set type: genes mapped to variants associated with a trait
Resource: https://github.com/nybell/drugsets/tree/main/DATA/GENESETS

Genes (9):
ABCB1, ANKS1B, DRD2, DRD3, HTR1A, HTR2C, MC4R, RABEP1, SH2B1
